regulation of t-helper 2 cell differentiation
Homo sapiens, Harmonizome dataset GO Biological Process Annotations 2015

Any process that modulates the frequency, rate or extent of T-helper 2 cell differentiation. (Gene Ontology, GO_0045628)

Link: http://amigo.geneontology.org/amigo/term/GO:0045628
Set type: biological process

Genes (9):
- BCL6 (BCL6 transcription repressor)
- CD86 (CD86 molecule)
- HLX (H2.0 like homeobox)
- IL4R (interleukin 4 receptor)
- IL6 (interleukin 6)
- PRKCZ (protein kinase C zeta)
- RARA (retinoic acid receptor alpha)
- SOCS5 (suppressor of cytokine signaling 5)
- TNFSF4 (TNF superfamily member 4)
